Organism: Homo sapiens
Source: miEAA, miRTarBase mature

microRNAs (4):
hsa-miR-324-5p, hsa-miR-615-3p, hsa-miR-331-3p, hsa-miR-186-5p

microRNA set: CUEDC2
